# brain infarction

Organism: Caenorhabditis elegans
Source: Alliance of Genome Resources disease annotations
Evidence codes: IEA electronic annotation

A cerebrovascular disease that is characterized by tissue necrosis located in the brain, resulting from inadequate blood flow through the brain.

Associated genes (90):
- hmg-1.2 (High mobility group protein 1.2): implicated via orthology, IEA based on Hmgb1 (Rno)
- cyp-35A5 (CYtochrome P450 family): implicated via orthology, IEA based on CYP2R1 (Hsa)
- cyp-35C1 (CYtochrome P450 family): implicated via orthology, IEA based on CYP2R1 (Hsa)
- cyp-34A2 (CYtochrome P450 family): implicated via orthology, IEA based on CYP2R1 (Hsa)
- cyp-33C5 (CYtochrome P450 family): implicated via orthology, IEA based on CYP2R1 (Hsa)
- cyp-13A7 (Putative cytochrome P450 CYP13A7): implicated via orthology, IEA based on Tbxas1 (Rno)
- adk-1 (Adenosine kinase): implicated via orthology, IEA based on Adk (Rno)
- cyp-33A1 (CYtochrome P450 family): implicated via orthology, IEA based on CYP2R1 (Hsa)
- fox-1 (Sex determination protein fox-1): marker via orthology, IEA based on Rbfox3 (Rno)
- bec-1 (Beclin homolog): marker via orthology, IEA based on Becn1 (Rno)
- cyp-33D1 (CYtochrome P450 family): implicated via orthology, IEA based on CYP2R1 (Hsa)
- pcp-1 (Putative serine protease pcp-1): marker via orthology, IEA based on Prcp (Rno)
- W07B8.4 (Peptidase C1A papain C-terminal domain-containing protein): marker via orthology, IEA based on Ctsb (Rno)
- cyp-25A2 (Cytochrome P450): implicated via orthology, IEA based on Tbxas1 (Rno)
- dach-1 (CYtochrome P450 family): implicated via orthology, IEA based on CYP2R1 (Hsa)
- cyp-13A11 (Cytochrome P450): implicated via orthology, IEA based on Tbxas1 (Rno)
- cyp-34A8 (CYtochrome P450 family): implicated via orthology, IEA based on CYP2R1 (Hsa)
- cyp-33E2 (CYtochrome P450 family): implicated via orthology, IEA based on CYP2R1 (Hsa)
- cpr-6 (Cathepsin B-like cysteine proteinase 6): marker via orthology, IEA based on Ctsb (Rno)
- cyp-34A10 (CYtochrome P450 family): implicated via orthology, IEA based on CYP2R1 (Hsa)
- cyp-13A10 (Putative cytochrome P450 CYP13A10): implicated via orthology, IEA based on Tbxas1 (Rno)
- cpr-9 (Peptidase C1A papain C-terminal domain-containing protein): marker via orthology, IEA based on Ctsb (Rno)
- cyp-35D1 (putative cytochrome P450 cyp-35D1): implicated via orthology, IEA based on CYP2R1 (Hsa)
- cpr-3 (Cathepsin B-like cysteine proteinase 3): marker via orthology, IEA based on Ctsb (Rno)
- cpr-2 (Peptidase C1A papain C-terminal domain-containing protein): marker via orthology, IEA based on Ctsb (Rno)
- K03B8.6 (uncharacterized protein): marker via orthology, IEA based on MMP9 (Hsa)
- cyp-33C4 (CYtochrome P450 family): implicated via orthology, IEA based on CYP2R1 (Hsa)
- pcp-5 (Prolyl carboxy peptidase like protein 5): marker via orthology, IEA based on Prcp (Rno)
- zmp-5 (Peptidase metallopeptidase domain-containing protein): marker via orthology, IEA based on Mmp14 (Rno), Mmp8 (Rno)
- cyp-13A4 (Putative cytochrome P450 CYP13A4): implicated via orthology, IEA based on Tbxas1 (Rno)
- cyp-33B1 (CYtochrome P450 family): implicated via orthology, IEA based on CYP2R1 (Hsa)
- F32H5.1 (Peptidase C1A papain C-terminal domain-containing protein): marker via orthology, IEA based on Ctsb (Rno)
- cpr-4 (Cathepsin B-like cysteine proteinase 4): marker via orthology, IEA based on Ctsb (Rno)
- cyp-13A6 (Putative cytochrome P450 CYP13A6): implicated via orthology, IEA based on Tbxas1 (Rno)
- msi-1 (RNA-binding protein Musashi homolog 1): marker via orthology, IEA based on Msi1 (Rno)
- cyp-35A1 (CYtochrome P450 family): implicated via orthology, IEA based on CYP2R1 (Hsa)
- cpr-5 (Cathepsin B-like cysteine proteinase 5): marker via orthology, IEA based on Ctsb (Rno)
- cyp-33E1 (CYtochrome P450 family): implicated via orthology, IEA based on CYP2R1 (Hsa)
- unc-36 (Voltage-dependent calcium channel unc-36): marker via orthology, IEA based on Cacna2d1 (Rno)
- cyp-33C9 (CYtochrome P450 family): implicated via orthology, IEA based on CYP2R1 (Hsa)
- cyp-34A7 (CYtochrome P450 family): implicated via orthology, IEA based on CYP2R1 (Hsa)
- cyp-13B2 (Cytochrome P450): implicated via orthology, IEA based on Tbxas1 (Rno)
- cyp-13A2 (Putative cytochrome P450 CYP13A2): implicated via orthology, IEA based on Tbxas1 (Rno)
- cyp-23A1 (CYtochrome P450 family): implicated via orthology, IEA based on CYP2R1 (Hsa)
- ceh-60 (Homeobox protein ceh-60): marker via orthology, IEA based on Pbx1 (Rno)
- pdfr-1 (Calcitonin receptor-like protein 1): marker via orthology, IEA based on Calcrl (Rno)
- cyp-33C3 (CYtochrome P450 family): implicated via orthology, IEA based on CYP2R1 (Hsa)
- cyp-33D3 (CYtochrome P450 family): implicated via orthology, IEA based on CYP2R1 (Hsa)
- cyp-35A4 (CYtochrome P450 family): implicated via orthology, IEA based on CYP2R1 (Hsa)
- cyp-13A3 (Putative cytochrome P450 CYP13A3): implicated via orthology, IEA based on Tbxas1 (Rno)
- cyp-13A8 (Putative cytochrome P450 CYP13A8): implicated via orthology, IEA based on Tbxas1 (Rno)
- cyp-13A12 (Cytochrome P450): implicated via orthology, IEA based on Tbxas1 (Rno)
- cpr-1 (Gut-specific cysteine proteinase): marker via orthology, IEA based on Ctsb (Rno)
- cyp-33C7 (CYtochrome P450 family): implicated via orthology, IEA based on CYP2R1 (Hsa)
- twk-46 (Two pore potassium channel protein sup-9): marker via orthology, IEA based on Kcnk6 (Rno)
- cyp-35B3 (CYtochrome P450 family): implicated via orthology, IEA based on CYP2R1 (Hsa)
- hif-1 (Hypoxia-inducible factor 1;PAS domain-containing protein): implicated via orthology, IEA based on Hif1a (Rno)
- parg-1 (Poly(ADP-ribose) glycohydrolase 1;poly(ADP-ribose) glycohydrolase): implicated via orthology, IEA based on Parg (Rno)
- unc-62 (Homeobox protein unc-62): marker via orthology, IEA based on Meis2 (Rno)
- cyp-33C12 (CYtochrome P450 family): implicated via orthology, IEA based on CYP2R1 (Hsa)
- cyp-34A6 (CYtochrome P450 family): implicated via orthology, IEA based on CYP2R1 (Hsa)
- cyp-35B2 (CYtochrome P450 family): implicated via orthology, IEA based on CYP2R1 (Hsa)
- cyp-33C11 (CYtochrome P450 family): implicated via orthology, IEA based on CYP2R1 (Hsa)
- cyp-34A1 (CYtochrome P450 family): implicated via orthology, IEA based on CYP2R1 (Hsa)
- cyp-34A9 (CYtochrome P450 family): implicated via orthology, IEA based on CYP2R1 (Hsa)
- ser-1 (G-protein coupled receptors family 1 profile domain-containing protein): marker via orthology, IEA based on Htr2b (Rno)
- zmp-6 (Peptidase metallopeptidase domain-containing protein): marker via orthology, IEA based on Mmp8 (Rno)
- ceh-20 (Homeobox protein ceh-20): marker via orthology, IEA based on Pbx1 (Rno)
- mca-3 (Calcium-transporting ATPase): marker via orthology, IEA based on Atp2b2 (Rno)
- cyp-33C2 (CYtochrome P450 family): implicated via orthology, IEA based on CYP2R1 (Hsa)
- cpr-8 (Peptidase C1A papain C-terminal domain-containing protein): marker via orthology, IEA based on Ctsb (Rno)
- cyp-35B1 (CYtochrome P450 family): implicated via orthology, IEA based on CYP2R1 (Hsa)
- cyp-34A5 (CYtochrome P450 family): implicated via orthology, IEA based on CYP2R1 (Hsa)
- arr-1 (Beta-arrestin arr-1): marker via orthology, IEA based on Arrb2 (Rno)
- cyp-35A2 (CYtochrome P450 family): implicated via orthology, IEA based on CYP2R1 (Hsa)
- cyp-13B1 (Putative cytochrome P450 cyp-13B1): implicated via orthology, IEA based on Tbxas1 (Rno)
- mca-2 (Calcium-transporting ATPase): marker via orthology, IEA based on Atp2b2 (Rno)
- mca-1 (Plasma membrane calcium-transporting ATPase mca-1): marker via orthology, IEA based on Atp2b2 (Rno)
- cyp-36A1 (putative cytochrome P450 CYP36A1): implicated via orthology, IEA based on CYP2R1 (Hsa)
- cyp-13A1 (Putative cytochrome P450 CYP13A1): implicated via orthology, IEA based on Tbxas1 (Rno)
- ceh-40 (Homeobox protein ceh-40): marker via orthology, IEA based on Pbx1 (Rno)
- cyp-33C8 (CYtochrome P450 family): implicated via orthology, IEA based on CYP2R1 (Hsa)
- asd-1 (RRM domain-containing protein): marker via orthology, IEA based on Rbfox3 (Rno)
- cyp-35A3 (CYtochrome P450 family): implicated via orthology, IEA based on CYP2R1 (Hsa)
- alh-1 (Aldehyde dehydrogenase domain-containing protein;aldehyde dehydrogenase (NAD(+))): implicated via orthology, IEA based on ALDH2 (Hsa)
- cyp-33C1 (CYtochrome P450 family): implicated via orthology, IEA based on CYP2R1 (Hsa)
- cyp-13A5 (Putative cytochrome P450 CYP13A5): implicated via orthology, IEA based on Tbxas1 (Rno)
- cyp-33C6 (CYtochrome P450 family): implicated via orthology, IEA based on CYP2R1 (Hsa)
- parg-2 (Poly(ADP-ribose) glycohydrolase 2): implicated via orthology, IEA based on Parg (Rno)
- alh-2 (Aldehyde dehydrogenase domain-containing protein): implicated via orthology, IEA based on ALDH2 (Hsa)

Further genes annotated to more specific terms (137):
- acn-1 (Inactive angiotensin-converting enzyme-related protein)
- aco-1 (Cytoplasmic aconitate hydratase)
- ador-1 (G-protein coupled receptors family 1 profile domain-containing protein)
- apb-1 (AP complex subunit beta)
- apl-1 (Amyloid-beta-like protein)
- C34C12.8 (GrpE protein homolog, mitochondrial)
- C35A11.4 (Major facilitator superfamily (MFS) profile domain-containing protein)
- C50F2.5 (Tyrosine-protein phosphatase domain-containing protein)
- cat-2 (Biopterin-dependent aromatic amino acid hydroxylase family profile domain-containing protein;Tyrosine 3-monooxygenase)
- cat-4 (GTP cyclohydrolase 1)
- cbs-1 (Cystathionine beta-synthase cbs-1)
- cbs-2 (Putative cystathionine beta-synthase cbs-2)
- ced-3 (Cell death protein 3 subunit p17)
- ced-9 (Apoptosis regulator ced-9)
- crtc-1 (CREB-regulated transcription coactivator 1 homolog)
- csb-1 (DNA repair and recombination protein RAD54-like)
- cyp-14A1 (CYtochrome P450 family)
- cyp-14A2 (CYtochrome P450 family)
- cyp-14A4 (CYtochrome P450 family)
- cyp-14A5 (CYtochrome P450 family)
- cyp-25A1 (Cytochrome P450)
- cyp-25A3 (Cytochrome P450)
- cyp-25A4 (Cytochrome P450)
- daf-9 (3-ketosteroid oxygenase;Cytochrome P450)
- dcr-1 (Death-promoting deoxyribonuclease)
- dct-1 (NIP3 homolog)
- djr-1.1 (Glutathione-independent glyoxalase DJR-1.1)
- djr-1.2 (Glutathione-independent glyoxalase DJR-1.2)
- dlc-1 (Dynein light chain 1, cytoplasmic)
- drag-1 (Repulsive guidance molecule B homolog drag-1)
- egrh-1 (Early growth response factor homolog 1)
- egrh-2 (C2H2-type domain-containing protein)
- egrh-3 (C2H2-type domain-containing protein)
- eif-2alpha (Eukaryotic translation initiation factor 2 subunit 1)
- epn-1 (ENTH domain-containing protein)
- F38B2.4 (Adenylate kinase isoenzyme 1)
- F53H4.6 (DNA repair and recombination protein RAD54-like)
- F53H8.3 (Major facilitator superfamily (MFS) profile domain-containing protein)
- F59F5.3 (Protein kinase domain-containing protein)
- fdgt-1 (Facilitated glucose transporter protein 1)
- gcp-2.1 (Glutamate carboxypeptidase 2 homolog)
- gcp-2.2 (N-acetylated-alpha-linked acidic dipeptidase 2)
- gln-1 (glutamine synthetase)
- gln-2 (putative glutamine synthetase)
- gln-3 (Glutamine synthetase;glutamine synthetase)
- gln-5 (glutamine synthetase)
- gln-6 (glutamine synthetase)
- glt-1 (Excitatory amino acid transporter)
- glt-3 (Putative sodium-dependent excitatory amino acid transporter glt-3)
- glt-5 (Amino acid transporter)
- glt-6 (Putative sodium-dependent excitatory amino acid transporter glt-6)
- glt-7 (Amino acid transporter)
- gpd-1 (Glyceraldehyde-3-phosphate dehydrogenase 1)
- gpd-2 (Glyceraldehyde-3-phosphate dehydrogenase 2)
- gpd-3 (Glyceraldehyde-3-phosphate dehydrogenase 3)
- gpd-4 (Glyceraldehyde-3-phosphate dehydrogenase 4)
- gpx-3 (Glutathione peroxidase 3)
- gpx-4 (Glutathione peroxidase)
- gpx-5 (Glutathione peroxidase)
- gsk-3 (Glycogen synthase kinase-3)
- gsnl-1 (Gelsolin-like protein 1)
- gspd-1 (Glucose-6-phosphate 1-dehydrogenase)
- hda-4 (Histone deacetylase 4)
- hsp-110 (Heat shock protein 110)
- ifa-1 (Intermediate filament protein A;Intermediate filament protein ifa-1)
- ifa-3 (Intermediate filament protein ifa-3)
- K07C5.3 (PARP-type domain-containing protein)
- kcnl-1 (Calmodulin-binding domain-containing protein)
- kcnl-3 (Small conductance calcium-activated potassium channel-like protein 3)
- kcnl-4 (Calmodulin-binding domain-containing protein)
- let-363 (Target of rapamycin homolog)
- let-756 (Protein let-756)
- lin-12 (lin-12/Notch intracellular domain)
- mec-6 (Mechanosensory abnormality protein 6)
- metr-1 (putative methionine synthase)
- mpk-1 (Mitogen-activated protein kinase mpk-1)
- mthf-1 (putative methylenetetrahydrofolate reductase (NADPH))
- myrf-1 (Myelin regulatory factor homolog 1, N-terminal)
- myrf-2 (Myelin regulatory factor homolog 2, N-terminal)
- ncam-1 (NCAM (neural cell adhesion molecule) homolog)
- ndua-13 (NADH dehydrogenase)
- nhr-114 (Nuclear hormone receptor 114)
- nhr-208 (Nuclear Hormone Receptor family)
- nhx-1 (Sodium/hydrogen exchanger)
- nkcc-1 (Solute carrier family 12 member 1;Solute carrier family 12 member 9)
- nmr-1 (LITAF domain-containing protein)
- nmr-2 (Ionotropic glutamate receptor C-terminal domain-containing protein;PBPe domain-containing protein)
- nsy-1 (Mitogen-activated protein kinase kinase kinase nsy-1;mitogen-activated protein kinase kinase kinase)
- paf-1 (1-alkyl-2-acetylglycerophosphocholine esterase)
- paf-2 (Platelet-activating factor acetylhydrolase homolog 2)
- parp-1 (Poly)
- pat-2 (Integrin alpha pat-2)
- pbo-4 (Na(+)/H(+) exchanger protein 7)
- phac-1 (Phosphatase and actin regulator 2)
- pkc-2 (Protein kinase C;Protein kinase C-like 2)
- poml-1 (PON (paraoxonase) and MEC-6 Like)
- poml-2 (Arylesterase)
- poml-3 (SMP-30/Gluconolactonase/LRE-like region domain-containing protein)
- poml-4 (Arylesterase)
- ptl-1 (Microtubule-associated protein)
- qui-1 (Protein qui-1)
- R09B5.11 (Facilitated glucose transporter homolog)
- rnt-1 (Runt-related transcription factor rnt-1)
- rpl-28 (Large ribosomal subunit protein eL28)
- sir-2.1 (NAD-dependent protein deacetylase sir-2.1)
- skn-1 (BZIP domain-containing protein;Protein skinhead-1)
- sknr-1 (BZIP domain-containing protein)
- snf-11 (Transporter)
- sod-1 (Superoxide dismutase)
- sod-5 (Superoxide dismutase)
- sos-1 (Son of sevenless homolog)
- srp-2 (Serpin domain-containing protein)
- srp-6 (Serpin domain-containing protein)
- srp-7 (Serpin domain-containing protein)
- srp-8 (Serpin domain-containing protein)
- T09B4.8 (Alanine--glyoxylate aminotransferase 2, mitochondrial)
- tol-1 (TIR domain-containing protein)
- tomm-40 (Mitochondrial import receptor subunit TOM40 homolog)
- tyms-1 (Thymidylate synthase)
- ula-1 (NEDD8-activating enzyme E1 regulatory subunit)
- unc-11 (Phosphatidylinositol-binding clathrin assembly protein unc-11)
- unc-43 (Calcium/calmodulin-dependent protein kinase II association-domain domain-containing protein;Calcium/calmodulin-dependent protein kinase type II)
- unc-73 (CRAL-TRIO domain-containing protein;DH domain-containing protein;Rho guanine nucleotide exchange factor 26;Triple functional domain protein)
- upp-1 (Uridine and thymidine phosphorylase)
- vab-1 (Ephrin receptor 1)
- ver-1 (Protein ver-1)
- W01C8.5 (DM13 domain-containing protein)
- wah-1 (Pyr_redox_2 domain-containing protein)
- wrt-1 (Warthog protein 1 N-product)
- wrt-4 (Warthog protein 4 N-product)
- wrt-6 (Warthog protein 6 N-product)
- wrt-7 (Warthog protein 1)
- wrt-8 (Warthog protein 8 N-product)
- Y37A1A.3 (Major facilitator superfamily (MFS) profile domain-containing protein)
- Y73B6BL.14 (DNA ligase ATP-dependent N-terminal domain-containing protein)
- zmp-2 (Matrix metalloproteinase-B)
- zmp-3 (Matrix metalloproteinase-C)

Identifier: DOID:3454
Synonyms: anterior cerebral circulation infarction; Anterior Circulation Brain Infarction; brain infarctions; Brain Venous Infarction; brain venous infarctions; posterior circulation brain infarction
Parent terms: is a stroke; is a brain ischemia; is a cerebrovascular disease
Child terms with annotated genes: cerebral infarction (193)
